NOS-1
Homo sapiens, Harmonizome dataset COSMIC Cell Line Gene Mutation Profiles

A immortal human bone element-derived cell line cell that has the characteristics: Osteoid producing in vitro and in nude mice. Cell growth is slow. (Cell Line Ontology, CLO_0050812)

Set type: cell line
Association: gene-cell line associations by mutation of gene in cell line
Measurement: gene mutation by data aggregation

Genes (517):
ABCA13, ABCA8, ABCB11, ABCC5, ABHD12, ACE, ACLY, ACSL6, ACTB, ADAM18, ADAMTS1, ADAMTS12, ADCK1, ADCY4, ADGRE5, ADGRG3, ADSS2, AGRN, AHI1, AHNAK2, AK3, AK9, ALPG, ALPK3, ALPP,
AMDHD1, AMELX, AMER3, ANAPC5, ANK3, ANKRD34B, ANKRD40, ANXA9, APOBEC4, ARB2A, ARHGAP21, ARHGAP29, ARHGAP42, ARID3C, ARNT, ASCC3, ATE1, ATF7IP, ATMIN, ATP10B, ATP9B, ATXN3, BACH1, BBS9, BEX1,
BICDL1, BLM, BRCA1, BTK, CACNA1B, CACNA2D1, CACNB3, CAD, CADPS, CALB2, CAMSAP1, CARS2, CC2D2A, CCDC61, CCDC74A, CD1E, CD300LB, CD4, CD48, CDC42BPG, CDC6, CDCA7, CDH20, CDH23, CEACAM5,
CEP162, CEP192, CEP89, CFAP65, CHD6, CHD7, CKB, CLEC1B, CLGN, CNGA4, CNOT6, CNTN5, CNTNAP5, COL10A1, COL20A1, COL4A2-AS2, COPG1, CPM, CPNE5, CPNE7, CPXM1, CPXM2, CRAT, CREB3L1, CREB3L4,
CRMP1, CSF2RB, CT45A1, CUL4A, CX3CL1, CYB5R3, CYP4A22, DAAM2, DAPK1, DCAF5, DCHS2, DCT, DCUN1D4, DDX11, DDX19A, DDX60L, DGCR2, DLEC1, DLGAP1, DLGAP5, DNMT3B, DOCK2, DOLPP1, DOP1B, DPP6,
DPY19L4, DSCAM, DST, DTX4, DUSP16, DVL3, DYTN, EDIL3, EFCC1, EIF4G1, EME1, EML5, ENGASE, ENTPD3, EPN1, EPPK1, ERN2, ERP27, ESR2, ESYT2, EXOC3L1, FAN1, FAT4, FBXO15, FGF8,
FMO5, FOXN4, FOXRED1, FOXS1, FRAS1, G2E3, GATM, GC, GCA, GLB1L2, GLDC, GLI2, GNAS, GNE, GOLGA6C, GOLM1, GP5, GPR180, GPR3, GRB14, GRIN3B, GTF3C5, GZMM, H1-6, H6PD,
HABP4, HBB, HEMGN, HIPK4, HLA-C, HLA-DQB1, HS3ST1, HSP90B1, HTT, HYDIN, IFT81, IL15RA, IL37, ING1, INPP5D, INTS11, IRF6, ITPRID1, ITSN1, JMJD1C, JPH1, KCNH8, KCNJ12, KCNQ5, KCNU1,
KCTD10, KDM2B, KDM5B, KDM5D, KIAA1549, KIF13B, KIF21B, KLHL20, KMT2C, KRT84, KSR2, L3MBTL4, LAX1, LCP2, LGSN, LIPN, LNX1, LOXHD1, LPA, LPIN1, LRP12, LRP1B, LTN1, LUZP1, LYPD1,
MANSC1, MAP3K9, MARCHF11, MBOAT1, MCC, MCM3AP, MCM5, MCOLN1, MDC1, METTL3, MLC1, MLLT3, MLST8, MMP25, MMP3, MORN1, MRFAP1, MRPS18A, MRPS5, MTUS2, MUC12, MUC16, MUC21, MUC4, MYBPC2,
MYH4, MYH7, MYO5B, NAV2, NAV3, NBPF10, NECTIN3, NEK8, NEU3, NLRP7, NOTCH4, NPHS1, NRG4, NRROS, NSUN5, NUP210, NUTM2A, NUTM2B, NUTM2D, NUTM2G, OR10G2, OR10J1, OR10S1, OR1S1, OR4F4,
OR5AP2, OSBPL11, OTOGL, OXR1, P2RX6, PAK1IP1, PAK2, PAM, PARP3, PATZ1, PCDHA2, PCDHB14, PCDHGA1, PCDHGB3, PCLO, PCNX1, PDE3A, PDE4DIP, PDIA4, PDZD2, PDZRN4, PEAK1, PENK, PEX11G, PGBD2,
PHGDH, PHRF1, PI3, PIWIL2, PJA2, PKD1L1, PKD2, PKDCC, PKN1, PKN2, PLA2G2C, PLBD2, PLEKHA5, PLRG1, PLXNA4, PNPLA6, POLI, POT1, POTEI, PPAN, PPAN-P2RY11, PPL, PPP1R10, PPP4R1, PRKAG2,
PRKCB, PRKD1, PROX2, PRR25, PRRC2C, PRSS53, PSD2, PSMF1, PTCH1, PTGFRN, PTPN23, PTPN3, PTPRF, PTPRK, RAB11FIP2, RAD51AP2, RALGAPB, RAMP3, RAPGEF5, RASSF6, RBP3, RBPJL, REC8, REL, RELB,
RETSAT, RFC1, RIMKLA, RNF213, ROBO1, RPH3A, RRM2, RTEL1, RUVBL2, RYR1, RYR2, SAAL1, SALL3, SCN2A, SCN4A, SCNN1B, SDK2, SEMA5B, SERPINB3, SERPINB8, SGK2, SHC3, SIDT2, SIPA1L1, SIRPB2,
SKIC3, SKIL, SKOR2, SLC12A1, SLC12A5, SLC15A5, SLC19A2, SLC22A11, SLC22A9, SLC26A7, SLC30A2, SLC34A2, SLC35D2, SLC44A3, SLC44A5, SLC4A4, SLC5A11, SLC6A14, SLC6A16, SLC6A20, SLC71A1, SLC75A1, SLC8A3, SLCO1A2, SLCO3A1,
SMAD5, SMOC2, SNRK, SNX8, SPEF2, SPSB3, SPTB, SS18L1, SSX6P, STAB2, STEAP1B, STK11IP, STRN, SULF2, SYNE2, SYNE3, SYNGAP1, TACC2, TAF5, TANGO6, TAS1R2, TBC1D31, TBC1D9, TBX3, TCF20,
TCF4, TCHH, TCHHL1, TEAD3, TECTA, TENM2, TERF1, TET3, TLN1, TMCO6, TMED6, TMEM184A, TMEM217, TMEM81, TMPRSS11F, TMPRSS5, TNK2, TNNI2, TOR3A, TP53, TPP2, TPTE, TRIM16, TRIM27, TRIM28,
TRIM47, TRIM8, TRMT1L, TRMT2B, TRPM4, TRPV2, TSGA10, TTC21A, TTLL6, TTN, TUT7, TXK, TXNDC16, UBASH3A, UBFD1, UBL4B, UBR4, UBXN1, UBXN11, UGGT1, UGT2B10, UGT3A1, UNC5A, URB2, VCX,
VDR, VNN2, VPS13D, VPS41, VRTN, VWA3A, VWC2L, VWCE, WASHC4, WDR7, WDR76, WDR77, WDR87, WIPF3, WIPI1, WNK2, WWC2, WWOX, WWP2, ZBTB21, ZBTB47, ZFPM2, ZIC4, ZMAT1, ZMYND12,
ZNF28, ZNF417, ZNF44, ZNF496, ZNF528, ZNF536, ZNF540, ZNF544, ZNF557, ZNF568, ZNF587, ZNF616, ZNF629, ZNF737, ZNF765, ZNF844, ZSCAN5A
